APP Processing in Alzheimer Disease
Homo sapiens, Enrichr library Elsevier Pathway Collection

Set type: genes taking part in a curated pathway
Resource: http://www.transgene.ru/disease-pathways/

Genes (9):
- ADAM10 (ADAM metallopeptidase domain 10)
- ADAM17 (ADAM metallopeptidase domain 17)
- ADAM9 (ADAM metallopeptidase domain 9)
- APBB1 (amyloid beta precursor protein binding family B member 1)
- APP (amyloid beta precursor protein)
- BACE1 (beta-secretase 1)
- KAT5 (lysine acetyltransferase 5)
- PSEN1 (presenilin 1)
- PSEN2 (presenilin 2)
